Organism: Homo sapiens
Source: Harmonizome dataset NURSA Protein Complexes
Set type: protein complex
Association: protein-protein complex associations by identification of protein in complex recovered using IP-MS
Measurement: protein complex by immuno-precipitation followed by mass spectrometry

Genes (66):
CCAR2, CCT4, CTNND1, DCD, DDX17, DDX39A, DDX3Y, DDX46, DDX5, DLAT, DSP, EEF1A1, EEF1A2, EIF4A2, EIF4A3, GATAD2B, GTF2I, GTF3C5, HCFC1, HLTF, HNRNPK, HNRNPU, HSP90AA1, HSP90AB1, HSPA1B,
HSPA2, HSPA5, HSPA6, HSPA8, HSPB1, KDM1A, KIF23, KIF4A, KIFC1, LMNA, MAD1L1, MATR3, MSH6, MTA2, NDRG1, NELFB, NIBAN2, NUMA1, NUP153, PARP1, PCBP1, PCBP2, PTBP1, RBBP7, RUVBL1,
RUVBL2, SEC16A, SEPTIN9, SHMT2, TOP2A, TRIP13, TUBA1C, TUBA3E, TUBAL3, TUBB, TUBB2A, TUBB4B, TUBB6, TUBB7P, XRCC6, ZBTB33

Set: BL1880 (NIPBL)
